interleukin-17-mediated signaling pathway (GO:0097400)
Mus musculus, miEAA, GO Annotations indirect mature

microRNAs (33):
mmu-miR-124-3p, mmu-miR-125a-5p, mmu-miR-139-5p, mmu-miR-144-3p, mmu-miR-146a-3p, mmu-miR-146a-5p, mmu-miR-146b-5p, mmu-miR-155-5p, mmu-miR-190a-5p, mmu-miR-1942, mmu-miR-1946a, mmu-miR-1946b, mmu-miR-23a-3p, mmu-miR-23b-3p, mmu-miR-24-3p, mmu-miR-26a-5p, mmu-miR-28a-5p, mmu-miR-3082-5p, mmu-miR-329-3p, mmu-miR-338-5p, mmu-miR-340-5p, mmu-miR-34a-3p, mmu-miR-34a-5p, mmu-miR-34c-5p, mmu-miR-362-3p,
mmu-miR-362-5p, mmu-miR-380-3p, mmu-miR-466f-3p, mmu-miR-466h-3p, mmu-miR-466i-3p, mmu-miR-505-3p, mmu-miR-669f-3p, mmu-miR-871-5p
